Organism: Caenorhabditis elegans
Source: WormEnrichr library Coexpression Predicted GO Biological Process 2018
Set type: genes predicted for the term from their co-expression with genes already linked to it

Genes (89):
cep-1, orc-1, sin-3, mut-7, smgl-2, npp-14, dna-2, mcm-4, hira-1, pash-1, hsr-9, ifet-1, polq-1, rtel-1, athp-2, K12D12.5, wee-1.3, usp-46, htp-3, tbcd-1, coh-4, pole-1, bath-42, C17G10.1, msh-2,
rad-51, mes-4, dscc-1, drsh-1, pold-1, plk-1, zyg-9, spd-5, ntl-2.2, gld-3, orc-5, rcor-1, him-17, cku-70, smc-4, F56D2.2, exo-1, eri-1, mcm-10, gon-14, usip-1, czw-1, nop-1, npp-15, him-1,
tim-1, aap-1, msh-6, pgap-1, drp-1, rad-50, klp-19, rod-1, mre-11, aspm-1, nmy-2, npp-21, spd-2, lex-1, ctf-4, slx-1, hop-1, ZK973.1, ztf-8, nos-1, ima-1, puf-8, npp-10, tbck-1, F52C6.3,
met-2, F40F8.11, scc-1, isw-1, npp-6, glp-1, gon-4, rnr-1, apc-1, icp-1, sun-1, ima-2, nasp-2, spt-16

Set: telomere organization (GO:0032200)
